Organism: Homo sapiens
Source: Enrichr library BioPlex 2017
Set type: proteins that physically interact with the named protein or belong to its complex
Resource: http://bioplex.hms.harvard.edu/

Genes (23):
SETX ABHD17A KNL1 MVB12A VPS37D HAUS8 MVB12B DCAF6 PCP2 GRB2 VPS37B ARRDC1 UBE2U TSG101 STXBP4 UBAP1 C22orf23 VPS37A SLC25A41 COQ3 SCN2B RGPD5 AKAP11

Gene list: VPS28
